glycerol kinase activity
Danio rerio, Gene Ontology annotations

Catalysis of the reaction: ATP + glycerol = sn-glycerol 3-phosphate + ADP + 2 H+.

Identifier: GO:0004370
Parent terms: is a kinase activity; is a phosphotransferase activity, alcohol group as acceptor
Aspect: molecular function
Evidence codes: IBA biological aspect of ancestor; IEA electronic annotation; ISS sequence or structural similarity

Genes annotated directly (2):
- gk5 (glycerol kinase 5): enables, IEA; ISS; IBA
- zgc:172295 (zgc:172295): enables, IEA
